Organism: Homo sapiens
Source: Enrichr library Rummagene transcription factors
Set type: gene sets mined from supplementary tables of open-access papers
Resource: https://rummagene.com/

Genes (11):
CEBPD, E2F6, FOS, GATA3, JUN, MXI1, NR2C2, RFX5, SREBF1, TAL1, YY1

Gene set: PMC7426400-Data Sheet 1.docx-17-ATF1 ATF1
Study: PMC7426400
